Organism: Rattus norvegicus
Source: miEAA, GO Annotations indirect mature

microRNAs (1):
rno-miR-141-3p

microRNA set: positive regulation of toll-like receptor 9 signaling pathway (GO:0034165)
